# CXXC1 (CXXC finger protein 1)

Organism: Homo sapiens
Source: ChEA3 tissue library, hematopoietic
Content: genes co-expressed with the factor in samples of this tissue

Co-expressed genes (300):
ZNF970P, SNX17, KLC4, SCGB1D5P, SWAP70, WDR25, PRUNE1, AC007559.1, SLC22A10, ZFP64, PRDX3P4, CTSF, SUSD2, RPL12P3, AC013442.1, ADISSP, MTND5P4, SUGP1, GUCA1C, DSTNP1, ZNF511-PRAP1, RP11-98L12.2, PREP, MTF2, TRIM43CP,
MAD2L1BP, COX11P1, COX6B1P5, MFAP1P1, SETP5, IPO7P1, CST8, MAGEC3, RP4-609E1.2, RP11-220H4.6, NRDC, PPP5C, H3P38, SNAI3, TM7SF3, TMBIM4, TSNARE1, RP11-494M8.1, DPRXP3, GLIPR1, RP1-253B10.2, AUP1, RBM33, PEX10, CTD-2054H24.1,
RP11-795H16.2, RP11-402L1.12, CTD-2501B8.1, VDAC1P3, RPS10-NUDT3, NANOGNBP1, UFL1, DPP7, WASH3P, TDGP1, RTN4RL2, NOTCH1, MRPL58, MYL5, MRPL15P1, YIPF2, RAB3GAP2, CTD-3141N22.1, ZNF479, GTF2H4, RNF40, HAGH, COPS7A, AKT1, RP11-73M18.11,
UBXN1, TMEM259, GPR146, COPE, LMAN2, APOC4, TWF2, RP11-781E19.1, SRRT, SMARCB1, EFCAB8, MACROD1, HMGB1P3, EIF3G, MST1P2, WASH6P, POLR2E, AC005176.1, ZNF593, IMPDH1, VN1R87P, PPP1R3D, SH3GL1P3, PGLS, USP5,
FARSA, FBXO45, INPPL1, RP1-228H13.2, NKD1, SEC31B, CDNF, HSPD1P2, TIMM13, CYB5R3, TENT5A, RRP7A, EEF1D, ATP13A1, PRMT1, URM1, CAD, PPP1CA, PPP1R7, RP11-812E19.13, TRBV7-3, CLEC12B, RP11-110J1.2, UBE2L2, CTBP2P8,
ABCF2P1, TELO2, RPL29P22, OTUD6B, BNIPL, NDUFV1, RBBP8, STK10, RPL18, YKT6, CAP1, LDHAL6A, FAM30B, RAC2, MTNAP1, NEURL4, PSMB10, TRAPPC1, RPL23AP86, RP11-34P13.15, ARPC1B, PFKL, RP11-321E8.8, SLC75A1, PTBP1,
POLRMT, PRKACA, NME2, CFL1, DDX39B, PRSS57, CHEK1, ARHGDIA, ADORA2A, SLC25A6, ANAPC2, SKIC2, FAM204CP, SLC2A4RG, RP11-64D22.1, EPC2, TSPO, NUDC, ZNF137P, NAA60, FERMT1, MPG, MEMO1P1, AC114755.7, LMF2,
BCAP29, RP11-84O12.2, GPS1, GRK2, PRPF31, TKT, CAPN1, HNRNPA1P46, PES1, COQ2, ARAF, DPP3, PPP1R11, SNRPB, MRPL49, CORO1A, PITPNM1, RPS12, RPL35, DDX54, TRAF7, TAB1, RRP1B, ZDHHC8, RNF26,
ZNF598, CLCN7, SYS1, TMED9, DGKZ, ADGRF3, NUCB1, TMEM109, ARAP1, APH1A, RPL28, RNF167, FUS, CHERP, HLA-A, AC005008.3, GLP2R, HNRNPM, ARF1, CTD-3233P19.7, CHMP1A, SART1, ELOVL1, UBTF, TUBB4B,
CNPY3, LGALS9, RPLP1, RTN4IP1, HM13, OAZ1, CAPN12, ERP29, RNH1, GABRG2, EIF4H, ICAM3, RHOT2, GNB1, SNRPA, PFN1, PPP6R1, GPX1, LSM2, GTF3C5, SPNS3, NCLN, TRIM28, TTLL12, ISOC2,
BAK1, ARHGAP45, CHMP6, TSC22D4, GET3, PTPN18, SASH3, SEC24C, OS9, BKGD, DDOST, CDC25B, AAMP, RALY, COX8A, CLPTM1, GIGYF1, WASH2P, RGS19, FES, MAD2L2, DYNC1I2P1, RAB11B, RPS15, MBD4,
TLE5, NDOR1, VSX2, SELENOH, WDR46, LBR, SLC35A2, ACADVL, VPS37B, CIRBP, RP3-342P20.2, SGSM3, FAU, TRMT1, DDX39A, ATP5F1A, DRAP1, SF3B4, RP11-458F8.3, KRT9, THAP4, NUP210, PJA1, TIMM17A, MICAL1
